Organism: Canis lupus familiaris
Source: Gene Ontology annotations
Aspect: cellular component
Evidence codes: IBA biological aspect of ancestor; IEA electronic annotation

Genes annotated directly (3):
- ABITRAM (actin binding transcription modulator): is active in, IBA | located in, IEA
- MYO3A (myosin IIIA): is active in, IBA | located in, IEA
- MYO3B (myosin IIIB): is active in, IBA | located in, IEA

Genes annotated directly: located in, IEA (11):
- AP2A1 (adaptor related protein complex 2 subunit alpha 1)
- AVIL (advillin)
- CIB1 (calcium and integrin binding 1)
- EPHB1 (EPH receptor B1)
- FMR1 (Fragile X messenger ribonucleoprotein 1)
- FZD3 (frizzled class receptor 3)
- MORN4 (MORN repeat containing 4)
- MYO10 (myosin X)
- OSBPL3 (oxysterol binding protein like 3)
- UBE2K (ubiquitin conjugating enzyme E2 K)
- VIL1 (villin 1)

GO term: filopodium tip
The end of a filopodium distal to the body of the cell.
Identifier: GO:0032433
Parent terms: is a cellular anatomical structure; part of filopodium
